Organism: Homo sapiens
Source: Probes & Drugs

Targets (4):
- AMPC: biochemical pActivity 4.1
- CYP1A2 (cytochrome P450 family 1 subfamily A member 2): biochemical pActivity 5.55
- CYP2C19 (cytochrome P450 family 2 subfamily C member 19): biochemical pActivity 5.0
- CYP2C9 (cytochrome P450 family 2 subfamily C member 9): biochemical pActivity 4.5

Compound: PD231994
